# ZNF680 (zinc finger protein 680)

Organism: Homo sapiens
Source: ChEA3 tissue library, skin
Content: genes co-expressed with the factor in samples of this tissue

Co-expressed genes (300):
CFAP141, FAM76B, AC009500.2, FBXW11P1, KRT18P66, ZNF644, GUSBP10, N4BP2, MATR3, PNISR, MBTD1, VPS36, ZNF431, MEIG1, PGAP1, CTDSPL2, BRWD1, ATF7IP, ZC3H11A, ZNF138, RBM12B, ARFGEF1, RBM26, PANK3, MIER3,
RABGAP1L, ICE2, BMPR1A, ARHGAP12, ATAD2B, APPL1, PHIP, SMARCAD1, YIPF6, MTHFD2L, CENPC, ZNF107, GPBP1, G2E3, ADAT2, PPM1B, BRAF, ARL5A, HEATR5B, BRWD3, ZNF91, ZNF626, PIKFYVE, ZNF117, RP11-522B15.1,
TMED11P, ABHD17B, NAPEPLD, RP11-255H23.2, PCF11, RMND5A, UBE3A, MYSM1, FAM135A, MAP4K3, ZNF43, CEP44, CCSAP, UBN2, MARCHF1, TAPT1, RCOR3, PPM1L, NHLRC2, DCP2, ZNF678, ATAD5, ZNF280D, TMEM106B, VPS13A,
ESCO1, ZNF714, TPTEP1, C2orf69, KRT8P13, POLI, ZNF681, RIF1, CPSF6, SP4, UBR5, RP11-397E7.2, CLASP2, AP000769.1, BAZ2B, ATF7IP2, BTAF1, ZRANB2, CEP83, KMT2E, CDK13, DNAJB14, ANGEL2, ZNF141, TRIM33,
ZBTB44, ALG13, LRIG2, ZNF254, HYCC2, ZNF525, ZNF738, SP3, TIA1, OSBPL8, SUDS3, MCM9, TMEM65, CHD7, CXADR, ZMYM6, CARD8, RBM39, LRRC8B, CREBZF, SRSF12, SHPRH, MED13, RICTOR, ZNF121,
NHLRC3, CLK4, KCTD3, STRBP, HOMER1, P2RY1, ZMYM2, RASA2, ZNRF2, PCMTD1, SEPSECS, RB1CC1, FBXW7, TRPM7, E2F5, ZDHHC17, ZDHHC21, RNF180, ITPR2, SLC35A3, CNTNAP3, TCERG1, MAP3K1, ZNF730, PRP4K,
ZC3H6, RSBN1L, ZFP14, ARID4B, N4BP2L2, GAN, RBM27, RNPC3, EPS15, CCDC14, CUL3, ALG10B, GLCCI1, PUM2, PEX13, TAF1, KIF21A, MBNL2, CHD1, NAP1L2, NEBL, ARGLU1, RNF125, YTHDC2, RETREG1,
CFAP97, HNRNPH1, NDUFA5, INO80D, KDM5A, PLEKHA1, EIF4E3, SMARCA2, ZBTB37, CREB1, PEX1, POU2F1, RAB21, U2SURP, FUBP1, ZNF736, XRN1, GLB1L3, PPP4R3A, PAQR3, STXBP3, SCAF11, CEP97, YAF2, GPR19,
WAPL, SMAD4, PNRC2, RP11-504P24.3, KRIT1, HIPK3, PHF14, TPP2, GTF2A1, USP32P1, MIS18BP1, LUC7L2, REST, PHF3, ARFIP1, FRS2, HACE1, DCAF16, PREPL, RORA, NEMP2, PCMTD2, RORB, KRR1, QKI,
VPS13C, ADAM22, LMBRD1, CLIP4, PTMA, LCORL, TOGARAM1, TC2N, HELLS, PANK1, RIMKLB, IPMK, ANKRD46, KHDC4, STK26, TSNAX, ZNF253, ZNF519, KDM5B, OTULINL, ZNF615, TBC1D4, PARG, ARAP2, FANCM,
MTX3, CARNMT1, AFTPH, KLRA1P, SUCO, HELB, CACNB2, SCAI, CSRNP3, ELK4, THAP5, SPICE1, N4BP2L1, IQCB1, FAM184A, SRGAP2C, CCNT1, AFF1, EEF1AKMT2, RP11-1023L17.1, SFT2D2, ZBTB14, CNOT6L, GCA, AK4,
CASP8AP2, FNBP4, MAP3K2, FEM1B, ZNF780A, LY75, ANKRD18A, ZNF780B, MDM4, ARID1B, ZNF33CP, CRLF3, DDX17, C9orf72, SLC19A2, RAB3IP, DICER1, LIFR, CD2AP, CUL5, LRRC1, ZNF800, NUFIP2, FBXO3, RC3H1
